GO term: chylomicron assembly
Species: Rattus norvegicus
Database: Gene Ontology annotations
Description: The non-covalent aggregation and arrangement of proteins and lipids in the intestine to form a chylomicron.
Identifier: GO:0034378
Parent terms: is a plasma lipoprotein particle assembly
Aspect: biological process
Evidence codes: ISO sequence orthology; ISS sequence or structural similarity

Genes annotated directly (1):
- Lpcat3 (lysophosphatidylcholine acyltransferase 3): involved in, ISS; ISO

Genes annotated directly: acts upstream of or within, ISO (4):
Cd36, LOC134486712, Fabp1, Cd36l1
